Relations of Homo sapiens PPOX in curated interaction databases, through Pathway Commons

PPOX interacts with ACAA2 (BioGRID) [PMID 33961781]; ACSM5 (IntAct/BioGRID) [PMID 28514442, 33961781]; ADAM7 (BioGRID) [PMID 33961781]; AK4 (BioGRID) [PMID 33961781]; AMACR (BioGRID) [PMID 33961781]; ANTXR1 (BioGRID) [PMID 33961781]; APEX1 (BioGRID) [PMID 28986522]; ARSA (BioGRID) [PMID 26186194]; BPNT1 (IntAct/BioGRID) [PMID 28514442, 33961781]; CA6 (BioGRID) [PMID 33961781]; CCNF (BioGRID) [PMID 36114006]; CLEC4E (BioGRID) [PMID 33961781]; COPS5 (IntAct/BioGRID) [PMID 18230642, 18624398]; COQ9 (BioGRID) [PMID 27499296]; CRYBA4 (IntAct/BioGRID) [PMID 28514442]; CTAG1A (BioGRID) [PMID 33961781]; CTAG1B (BioGRID) [PMID 33961781]; DHDH (BioGRID) [PMID 33961781]; DNASE1L1 (BioGRID) [PMID 33961781]; ENG (IntAct/BioGRID) [PMID 31540324]; ETFBKMT (BioGRID) [PMID 33961781]; FAM83F (BioGRID) [PMID 33961781]; FCGR3B (BioGRID) [PMID 33961781]; FMOD (BioGRID) [PMID 33961781]; GAA (BioGRID) [PMID 33961781].
PPOX interacts with GPR182 (BioGRID) [PMID 33961781]; GPR45 (BioGRID) [PMID 33961781]; H2AP (BioGRID) [PMID 33961781]; HAP1 (IntAct/BioGRID/HPRD) [PMID 16169070]; HNRNPD (BioGRID) [PMID 15231747]; HTRA2 (IntAct/BioGRID) [PMID 31617661]; IL12RB1 (BioGRID) [PMID 33961781]; IMMP1L (IntAct/BioGRID) [PMID 31617661]; IMMP2L (IntAct/BioGRID) [PMID 31617661]; IMMT (IntAct/BioGRID/HPRD) [PMID 16169070]; ISLR (BioGRID) [PMID 26186194]; KIF20A (BioGRID) [PMID 31586073]; KLRD1 (BioGRID) [PMID 33961781]; LDHAL6B (BioGRID) [PMID 33961781]; LIMK2 (IntAct/BioGRID) [PMID 32707033]; MRPS2 (BioGRID) [PMID 33961781]; MRPS24 (BioGRID) [PMID 33961781]; MRPS30 (BioGRID) [PMID 33961781]; MTG2 (BioGRID) [PMID 33961781]; NAA38 (BioGRID) [PMID 33961781]; NAAA (BioGRID) [PMID 33961781]; NANOG (BioGRID) [PMID 26687479]; NDUFA10 (BioGRID) [PMID 26186194]; NDUFS7 (IntAct/BioGRID) [PMID 28514442, 33961781]; NIPSNAP3A (BioGRID) [PMID 33961781].
PPOX interacts with NR2C2 (BioGRID) [PMID 30463901]; PCDHA12 (IntAct/BioGRID) [PMID 28514442]; PLAUR (BioGRID) [PMID 26186194]; POU5F1 (BioGRID) [PMID 26687479]; PRKN (BioGRID) [PMID 35256949, 35509820]; QRSL1 (BioGRID) [PMID 33961781]; RAB5A (IntAct/BioGRID) [PMID 31980649]; RAMP2 (BioGRID) [PMID 33961781]; SCGB2A2 (BioGRID) [PMID 33961781]; SDF4 (BioGRID) [PMID 26186194]; SLC1A1 (BioGRID) [PMID 33961781]; SNX21 (BioGRID) [PMID 33961781]; TAFAZZIN (BioGRID) [PMID 33961781]; TCTN1 (IntAct/BioGRID) [PMID 28514442]; THBS3 (BioGRID) [PMID 26186194]; TRIM43 (BioGRID) [PMID 33961781]; TRIM67 (BioGRID) [PMID 36215168]; TRMU (BioGRID) [PMID 33961781]; UPP1 (BioGRID) [PMID 33961781]; UQCRFS1 (BioGRID) [PMID 33961781]; VIRMA (BioGRID) [PMID 29507755]; YARS2 (BioGRID) [PMID 33961781]; ZNG1A (BioGRID) [PMID 26186194].